# damaged DNA binding

Organism: Dictyostelium discoideum
Source: Gene Ontology annotations
Aspect: molecular function
Evidence codes: IBA biological aspect of ancestor; IEA electronic annotation

Binding to damaged DNA.

Genes annotated directly (1):
- ercc1 (DNA excision repair protein 1): enables, IEA; IBA

Genes annotated directly: enables, IBA (8):
dclre1, DDB_G0274195, DDB_G0291466, DDB_G0293300, ercc4, repD, rfa1, smc6

Genes annotated directly: enables, IEA (6):
- rad4 (DNA repair protein Rad4 family protein)
- ku80 (ATP-dependent DNA helicase)
- ogg1 (8-oxoguanine DNA-glycosylase)
- xrcc1 (BRCT domain-containing protein)
- ku70 (ATP-dependent DNA helicase)
- rcbA (repC-binding protein A)

Further genes annotated to more specific terms (2):
- DDB_G0272839 (histidine triad family protein)
- MYH (A/G-specific adenine DNA glycosylase)

Identifier: GO:0003684
Parent terms: is a DNA binding
Child terms with annotated genes: oxidized DNA binding (1); single-strand break-containing DNA binding (1)
